# Protein Localization to Endoplasmic Reticulum (GO:0070972)

Organism: Homo sapiens
Source: Enrichr library GO Biological Process 2026
Set type: genes annotated to a Gene Ontology biological process
Resource: http://www.geneontology.org/

Genes (20):
- SEC16B (SEC16 homolog B, endoplasmic reticulum export factor)
- DDRGK1 (DDRGK domain containing 1)
- FREY1 (Frey regulator of sperm-oocyte fusion 1)
- RER1 (retention in endoplasmic reticulum sorting receptor 1)
- GBF1 (golgi brefeldin A resistant guanine nucleotide exchange factor 1)
- BCAP29 (B cell receptor associated protein 29)
- ANK2 (ankyrin 2)
- GABARAPL2 (GABA type A receptor associated protein like 2)
- MIA3 (MIA SH3 domain ER export factor 3)
- KDELR2 (KDEL endoplasmic reticulum protein retention receptor 2)
- YWHAE (tyrosine 3-monooxygenase/tryptophan 5-monooxygenase activation protein epsilon)
- BCAP31 (B cell receptor associated protein 31)
- MIA2 (MIA SH3 domain ER export factor 2)
- UBAC2 (UBA domain containing 2)
- PPP1R15A (protein phosphatase 1 regulatory subunit 15A)
- STING1 (stimulator of interferon response cGAMP interactor 1)
- VAPA (VAMP associated protein A)
- SEC16A (SEC16 homolog A, endoplasmic reticulum export factor)
- HSPA5 (heat shock protein family A (Hsp70) member 5)
- LRRK2 (leucine rich repeat kinase 2)
